Organism: Canis lupus familiaris
Source: Gene Ontology annotations
Aspect: biological process
Evidence codes: IEA electronic annotation

Genes annotated directly: involved in, IEA (4):
MTOR, PRMT1, SAMTOR, MAT2A

GO term: cellular response to methionine
Any process that results in a change in state or activity of a cell (in terms of movement, secretion, enzyme production, gene expression, etc.) as a result of a methionine stimulus.
Identifier: GO:0061431
Parent terms: is a cellular response to nutrient; is a cellular response to amino acid stimulus; is a cellular response to nitrogen compound; is a cellular response to oxygen-containing compound; is a response to methionine
